Compounds and their targets, Probes & Drugs
Organism: Homo sapiens

ISOVANILLIN: ALDH1A1 (biochemical pActivity 4.75); AOX1 (biochemical pActivity 4.82)
MENTHOFURAN: ALDH1A1 (biochemical pActivity 4.75); CYP2A6 (biochemical pActivity 5.84); TSHR (biochemical pActivity 5.2)
WAY-348418: ALDH1A1 (biochemical pActivity 4.75); HPGD (biochemical pActivity 4.6)
WAY-626702: ALDH1A1 (biochemical pActivity 4.75); HPGD (biochemical pActivity 4.7)
WAY-300753: ALDH1A1 (biochemical pActivity 4.75); HPGD (biochemical pActivity 4.9); FBA (biochemical pActivity 5.2)
PD019791: ALDH1A1 (biochemical pActivity 4.75); KDM4E (biochemical pActivity 4.6)
BDE 47: ALDH1A1 (biochemical pActivity 4.75); LEF (biochemical pActivity 5.8); TDP1 (biochemical pActivity 4.7)
PD231222: ALDH1A1 (biochemical pActivity 4.75); LEF (biochemical pActivity 6.0); AMPC (biochemical pActivity 5.55)
PD229902: ALDH1A1 (biochemical pActivity 4.75); MAPT (biochemical pActivity 7.1)
PD139844: ALDH1A1 (biochemical pActivity 4.75); RBBP9 (covalent)
PD227353: ALDH1A1 (biochemical pActivity 4.75); RORC (biochemical pActivity 4.95)
PD230846: ALDH1A1 (biochemical pActivity 4.75); SMN1 (biochemical pActivity 6.75)
WAY-383985: ALDH1A1 (biochemical pActivity 4.75); TGR (biochemical pActivity 4.25)
WAY-331816: ALDH1A1 (biochemical pActivity 4.75); TGR (biochemical pActivity 4.35)
BENZYLHYDROCHLOROTHIAZIDE: ALDH1A1 (biochemical pActivity 4.8)
PD228773: ALDH1A1 (biochemical pActivity 4.8)
PD233574: ALDH1A1 (biochemical pActivity 4.8)
PD242637: ALDH1A1 (biochemical pActivity 4.8); CYP2C9 (biochemical pActivity 5.6)
WAY-312907: ALDH1A1 (biochemical pActivity 4.8); FTL (biochemical pActivity 4.55); MCOLN3 (cellular pActivity 5.08)
PD226649: ALDH1A1 (biochemical pActivity 4.8); GAA (biochemical pActivity 4.3)
WAY-225422: ALDH1A1 (biochemical pActivity 4.8); HTT (biochemical pActivity 6.25); TSHR (biochemical pActivity 8.1)
PD005062: ALDH1A1 (biochemical pActivity 4.8); LMNA (biochemical pActivity 4.7)
WAY-322451: ALDH1A1 (biochemical pActivity 4.85)
WAY-331189: ALDH1A1 (biochemical pActivity 4.85)
WAY-642236: ALDH1A1 (biochemical pActivity 4.85)
PD210196: ALDH1A1 (biochemical pActivity 4.85)
PD229346: ALDH1A1 (biochemical pActivity 4.85); AMPC (biochemical pActivity 4.1)
PD230607: ALDH1A1 (biochemical pActivity 4.85); CYP2D6 (biochemical pActivity 6.75); CYP1A2 (biochemical pActivity 4.7)
PIPERONAL: ALDH1A1 (biochemical pActivity 4.85); HSD17B10 (biochemical pActivity 4.4)
WAY-351998: ALDH1A1 (biochemical pActivity 4.85); KDM4E (biochemical pActivity 4.5)
AG-370: ALDH1A1 (biochemical pActivity 4.85); MAPT (biochemical pActivity 4.85)
PD230047: ALDH1A1 (biochemical pActivity 4.85); RORC (biochemical pActivity 4.45); AMPC (biochemical pActivity 6.5)
PD232317: ALDH1A1 (biochemical pActivity 4.85); RORC (biochemical pActivity 5.25)
WAY-331208: ALDH1A1 (biochemical pActivity 4.9)
WAY-642938: ALDH1A1 (biochemical pActivity 4.9)
METHYL ISOBUTYL KETONE: ALDH1A1 (biochemical pActivity 4.9)
PD227226: ALDH1A1 (biochemical pActivity 4.9)
PD120617: ALDH1A1 (biochemical pActivity 4.9); AMPC (biochemical pActivity 4.1); FTL (biochemical pActivity 4.4)
PD228274: ALDH1A1 (biochemical pActivity 4.9); AMPC (biochemical pActivity 5.3)
PD001396: ALDH1A1 (biochemical pActivity 4.9); CYP2C9 (biochemical pActivity 5.1); CYP1A2 (biochemical pActivity 4.5)
